Organism: Homo sapiens
Source: Enrichr library Rare Diseases AutoRIF Gene Lists
Set type: genes associated with a disease
Resource: https://amp.pharm.mssm.edu/geneshot/

Genes (144):
EZH2 PCNA PRKN CAST MAL POLD1 BUB1B TPR RAD51 PRC1 PRKDC SUN2 SELL IGF1 BUB1 EGF REN SIRT1 SIRT6 ATR CDKN1A SLX4 PDGFRB RB1 BRD4
WRN NFE2L2 RAD50 G6PD LMNA MEOX2 ING1 NOS3 GAL SLC25A24 TP53 PPARG IKBKB MYC PGC GPI HGS LMNB1 SUN1 KY DOT1L POLE TGFB1 PPARGC1A C6
MPG SPRTN HEBP1 SUV39H1 TES POLG CDKN2A PSEN1 NPS TRIM28 RCE1 LAT CD34 PML CAV1 XPC CD4 IGF1R EMD BSCL2 APP ENPP1 STAT1 SFN ERCC2
DNMT3B HPRT1 FOXM1 UCP2 HMOX1 HES1 NAT10 AGPAT2 SRSF6 CBX3 MRTFA MTOR APOE MSC S100A9 SRC TERF2 PYCR1 BANF1 CAMKK2 HP MARS1 NANOG SRSF1 FBN1
MTM1 TERT SRF ADA SYNE2 BRCA2 RAN SCD COIL CCL2 ZMPSTE24 ICAM1 NUP153 PGBD3 ATM LMNB2 LBR MDM2 KLF4 PARP1 CBLIF SMURF2 TP53BP1 XPA DCN
SOX2 RHO RUNX2 UCP1 COL3A1 E2F1 H2AX ERCC1 BSN ANK3 AFM ICMT STAR SOD1 ABO FOS BRCA1 ERCC6 BLM

Set: Progeria
